KDELR1 (Homo sapiens): relations recorded in MSigDB transcription factor motif sets

KDELR1 has its expression controlled by ATF6; CREB1; E4F1; MAZ; SP3; XBP1.